GATA1 (GATA binding protein 1) (part 1 of 7)
Homo sapiens, UniBind robust binding sites

Method: ChIP-seq peaks with a well-placed motif match, within 1000 bases of a transcription start site; from most of the collection's experiments

Genes with a site, most supported first (17611):
ERMAP, SNORD3J, YPEL4, CLP1, NFE2, ENSG00000289992, SLFN14, ENSG00000288906, PPP1R15A, AC093159.1, IL1R1, C21orf58, ENSG00000289846, ST6GAL1, ZSCAN31, ENSG00000289467, ENSG00000290051, LOC124901407, ENSG00000235945, SLC25A37, BNIP3L, AC137579.1, MIR1205, ENSG00000289933, ELOA-AS1,
PITHD1, ENSG00000290081, PPOX, ENSG00000290115, LOC101927401, HK1, RN7SKP192, FTH1, ENSG00000279491, ENSG00000257512, POLR3B, ENSG00000257359, TNFRSF19, ENSG00000289887, EPB42, HERC1, AC100830.2, AC100830.3, SPECC1, AC005828.3, AC005828.4, ENSG00000262001, BSG, MARCHF2, LYL1,
FKBP8, SMANTIS, ENSG00000290089, RNU6-169P, INHA, OBSL1, LINC01433, RIPOR3, LOC105372738, MIR648, RNU6-564P, AC004832.4, GRAP2, MIR4766, HLTF, HLTF-AS1, ENSG00000289233, AC112253.1, RNY3P11, ENSG00000257065, CHCHD2, TFR2, ENSG00000243193, AP006545.3, CPQ,
SACK1A, HDAC6, TAL1, AQP10, POGK, TMEM9, SDE2, ENSG00000289341, LOC105376387, UROS, TSPAN32, CD59, TIMM10, PLAAT5, ENSG00000290026, EHBP1L1, ENSG00000289339, HMBS, ART4, RESF1, ENSG00000255760, AC016957.2, AC026120.3, SAMD4A, CMIP,
SNORD118, ENSG00000249406, ENSG00000279744, DLGAP1-AS6, SLC14A1, ATG4D, KLF1, RFX1, AC022098.4, TPM4, GDF15, ENSG00000269580, ENSG00000266907, STK17B, DNAJB2, CAB39, LINC00656, LINC01270, CASS4, SAMSN1, YWHAH-AS1, PRR5, CCDC137P1, ATP2C1, ABCC5,
LINC02026, ENSG00000290017, WWC2-AS1, ENSG00000250984, IQGAP2, S100Z, LINC01011, ENSG00000279368, FOXO3, ENSG00000287044, RNU6-218P, RNU1-58P, RUNX1T1, ENSG00000253258, SPINK4, HEMGN, UBE2V1P4, GATA1, PABIR3, ACOT7, ENSG00000229167, SCMH1, ENSG00000267561, ENSG00000203761, PBX1-AS1,
BTG2, TMCC2, Y_RNA, RPS2P36, MIR607, AMPD3, CAT, ATM, OR8F1P, RPLP2P4, PCED1B-AS1, USP15, MIR6125, CHPT1, AC010205.1, TCP11L2, SH2B3, MPHOSPH9, MTRFR, AL355075.3, RPL27P1, AL121852.1, PKM, TMC5-AS1, AQP8,
LINC02128, SLC38A8, MYO1C, MYH10, RHOT1, LNCMB1, MIR4729, LINC00868, GATA6-AS1, TNFSF9, AP1M1, AC020911.3, CRTC1, BLVRB, SHISA7, AC082651.4, IL18RAP, HNMT, CFLAR-AS1, ASIC4, RHBDD1, ENSG00000290086, CLDN14-AS1, ENSG00000289221, RNA5SP493,
MRTFA, AL008636.1, GLB1, TMPPE, C3orf86P, CPOX, TMCC1, SRD5A3-AS1, MRPL1, ENSG00000290022, GYPE, TNFAIP8, ENSG00000290019, RPL7P25, PI16, LOC102723690, LOC124901426, LOC645967, LATS1, H2AZ2, ANK1, ENSG00000289514, RN7SL75P, ACE2, LINC00339,
LINC01635, ENSG00000289694, ARID1A, AL512408.1, ENSG00000290006, FDPS, ENSG00000279430, LINC01133, SMG7-AS1, SMG7, NCOA4, Metazoa_SRP, SFRP5, GSTO1, AL139120.1, MIR4487, TIGAR, MIR141, U47924.1, AICDA, TMCC3, AC125603.3, SMIM2-AS1, COL4A2-AS1, SPTB,
ENSG00000288779, PTGR2, HISLA, RABEP2, QPRT, SPN, ORAI3, RUSF1, RUSF1-DT, GSE1, VPS9D1, NDEL1, RPL17P41, MYL12A, AP005329.3, GATA6, AC018761.3, MIR3681HG, ENSG00000290030, NBAS, RN7SKP168, AGBL5-AS1, AGBL5, SOS1, LOC100506235,
AUP1, HTRA2, ENSG00000288524, ENSG00000289157, HNF4A-AS1, UBASH3A, PDXK, GP1BB, APOBEC3C, ENSG00000284554, MAPKAPK3, RFT1, PLSCR2, ENAM-AS1, AC008972.1, COX7C, ACSL6, SMIM29-AS1, NUDT3, ENSG00000237947, RHAG, MTURN, NAPEPLD, ENSG00000004866, KEL,
FDFT1, AC069185.1, ENSG00000289461, CA1, TMEM64, LOC124906712, PVT1, MIR1207, ENSG00000288968, EGFL7, CLCN4, GEMIN8, CHCHD2P1, ERRFI1, LOC107984948, ENSG00000291138, ACKR1, ELF3, RNA5SP75, AC063962.1, PRXL2A, ENSG00000224289, RNA5SP324, RPS15AP29, ENSG00000285498,
TRIM6, TRIM6-TRIM34, TUT1, ENSG00000255508, WDR74, RNU2-2, CAPN1, CAPN1-AS1, KLC2, LOC124902694, ENSG00000284722, OR2AT4, ENSG00000270689, AP001267.4, PTMS, SOCS2, SOCS2-AS1, LOC100287148, ENSG00000279677, TRAJ41, BAZ1A-AS1, SLC25A21, RN7SL2, AL627171.1, ENSG00000282885,
DAAM1, MIR4706, RNU6-835P, INF2, CRIP1, SNAP23, AC103876.1, CCDC43, ENSG00000279879, ICAM2, AMZ2P1, ENSG00000279572, TMC6, SLC39A3, ENSG00000267001, YJU2, ENSG00000280247, EPOR, FAM32A, LOC124904731, DNAAF3-AS1, ID2-AS1, NCOA1, SLC30A6, SLC30A6-DT,
RASGRP3, VDAC1P13, LIMS1, HECW2-AS1, C2orf66, CASP10, TNS1, AURKA, CSTF1, AP000255.1, TXNRD2, SS18L2, SEC22C, ENSG00000289558, ENSG00000214283, MECOM, PLD1, ABCF3, ADD1, STIM2, STIM2-AS1, ANKRD17, NUDT9, ENSG00000287642, C4orf46,
ETFDH, AC034206.1, ENSG00000253852, CANX, ENSG00000272269, NUP153, H4C8, ENSG00000289447, LOC124900228, AL033519.5, CRISP1, CEP85L, SLC18B1, TNFAIP3, MTRF1L, SNX9-AS1, GPR146, LOC107986763, CLDN4, GAL3ST4, HTR5A, VPS37A, CNOT7, DMTN, LOC105379327,
STAU2, PKHD1L1, PTK2, AC233992.1, ENSG00000289123, ENSG00000288856, USP9X, ENSG00000241743, GAB3, ENSG00000236936, GPN2, AIRIM, NFYC, AC119677.1, ELOVL1, ENSG00000288772, UROD, FNBP1L, CELF3, CD247, ENSG00000233583, PPP1R12B, RHEX, LBR, LINC01132,
GCSAML, USP6NL, ENSG00000289920, AL355870.1, HBD, BAD, GPR137, MALAT1, ENSG00000270578, VWA5A, C2CD5, ENSG00000250166, DHH-AS1, LARP4, CS, STAT6, GIHCG, ENSG00000257839, APPL2, KDM2B, ENSG00000256742, ADCK1, AL356017.1, STOML1, PPCDC,
ANPEP, ENSG00000260430, ZNF688, SPMIP8, CBFB, ATP2A3, CYB5D1, NAA38, ENSG00000280046, PNMT, PGAP3, ENSG00000265799, LOC105371773, ITGA2B, DCAF7, ENSG00000288894, UNC13D, PRPSAP1, ENSG00000267736, TLE2, GNA15-DT, ENSG00000289254, PNPLA6, CERS4, ICAM4,
TNPO2, COPE, DDX49, ZNF566, ZNF566-AS1, ZNF850, SAE1, GRWD1, SPHK2, RPL18, KMT5C, AC020922.4, ENSG00000279063, GRHL1, KRTCAP3, CALM2, ENSG00000273269, FBXO11, PCBP1-AS1, ACTR1B, ENSG00000231747, RALB, ZEB2, CTDSP1, RRBP1,
PROCR, AL109614.1, LOC105376995, ENSG00000233236, AP000474.1, ENSG00000226543, P2RX6, ENSG00000284130, Z82215.1, PACSIN2, CCRL2, CCR5AS, MBNL1-AS1, KCNMB3, ENSG00000289859, SCFD2, G3BP2, ABCG2, GYPA, MED10, ENSG00000287031, AC116361.1, DAB2, ENSG00000289699, AC008875.1,
ANXA2R, ANXA2R-AS1, PIK3R1, LINC01332, CAST, LINC02863, ENSG00000274934, ENSG00000275646, ENSG00000277524, ZBED8, ENSG00000288860, ENSG00000282024, LOC101928743, H4C9, SAYSD1, TREML2, SGK1, STXBP5-AS1, EZR, EZR-AS1, CYP3A5, GPR85, RNY1, GHET1, NOS3,
MIR4659B, PPP1R3B, XPO7, RNU7-124P, ENG, HEPH, FOXO4, ENSG00000232725, SZRD1, DDOST, GRHL3, LINC02800, SNHG12, ENSG00000288955, JUN, ENSG00000290013, SGIP1, EEIG2, TRIM33, HJV, RNU1-155P, SHC1, CKS1B, SPTA1, NDUFS2,
AL359962.3, RGS2-AS1, LOC124900428, UTP25, DTL, INTS7, CENPF, ABCB10, AIFM1P1, TFAM, PPA1, ENSG00000231471, PCGF5, BTRC, SLC18A2, SLC18A2-AS1, WEE1, NUCB2, NAV2-AS3, ENSG00000289526, SPI1, ENSG00000289625, ARRB1, LINC02728, VSTM5,
DCUN1D5, ST8SIA1, ENSG00000276058, KRT77, CDK4, LOC124902964, NAP1L1, MAPKAPK5, MAPKAPK5-AS1, ENSG00000292259, MED13L, FBXW8, C12orf43, HMGB1, AL353648.1, MIR759, ZNF219, SLC25A21-AS1, PNN, PPM1A, LOC101927702, LINC02288, STON2, GALC, ENSG00000287973,
INO80, RPAP1, ULK3, ETFA, ARRDC4, ARL6IP1, ENSG00000260342, RBBP6, ZNF48, DUXB, ENSG00000261471, ZFPM1, MIR5189, RILP, ATP1B2, CRLF3, PLXDC1, AC003043.2, HEXIM1, AC142472.1, ENSG00000267452, SPHK1, ENSG00000263829, RNF138, ENSG00000265008,
AC100847.1, CREB3L3, TIPE1, AC022146.2, SLC44A2, ILF3, ILF3-DT, CLEC4OP, MRPL34, PSMC4, APOC1, BAX, AKT1S1, TBC1D17, ZNF616, LINC03063, AC062037.3, CD8A, PDCL3, TMEM87B, AC093675.1, ZEB2-AS1, SCN9A, DHRS9, NFE2L2,
AC079305.1, MIR4437, ENSG00000289389, GULP1, OSGEPL1, OSGEPL1-AS1, NIF3L1, PPIL3, CFLAR, ILKAP, AL034548.1, POFUT1, PLAGL2, PLTP, SNAP23P1, SAMSN1-AS1, ENSG00000289546, OSBP2, CMTM6, VILL, KLHDC8B, CISH, LINC01215, MBD4, IFT122,
PCCB, MBNL1, SEC62, FHL1P1, LOC124906348, NAA50P2, PIGG, ZNF721, TMPRSS11F, SCARB2, METAP1, PGRMC2, ENSG00000201533, SMARCA5, GUSBP5, MIR7849, MSH3, DHFR, AC020900.1, CHD1, LOC100289230, ARAP3, ENSG00000289478, LOC105377730, KIAA1191,
UIMC1, ENSG00000253480, ENSG00000232947, H4C5, ENSG00000290032, HBS1L, LOC124901405, REPS1, HUS1, ENSG00000279005, GTF2I, HEPACAM2, CBLL1, CBLL1-AS1, KRABD3, CHPF2, AC037441.2, AC044849.1, DCTN6, DCTN6-DT, SLEAR, SLC45A4, MIR6850, RPL8, MYORG,
AL590705.1, ENSG00000254483, SUGT1P4-STRA6LP, CTNNAL1, STOM, LOC102723324, AL359636.1, AL359636.2, AL034397.2, UPRT, CHM, ENSG00000225400, AL683813.1, TPRG1L, AL513320.1, CROCCP2, KDM1A, TEX46, WDTC1, ENSG00000224311, ENSG00000290123, YBX1, ENSG00000285728, ENSG00000225779, EFCAB14,
LINC01140, MYBPHL, AL158847.1, LAMTOR5-AS1, CHI3L2, LOC101928718, DDX20, ENSG00000278694, USF1, ENSG00000289121, CENPL, DARS2, DHX9, ENSG00000287808, LOC124904478, EPHX1, TTC13, ARV1, EXO1, ENSG00000288723, DDIT4-AS1, ENSG00000271343, HTATIP2, CNOT12, TMEM109,
TMEM109-DT, RAB3IL1, UQCC3, LBHD1, POLR2G, PLAAT3, AP000769.2, MIR4690, AP001107.3, RELT, AMOTL1, ALKBH8, ARCN1, HSPA8, AP000926.2, CACNA2D4, AC005293.1, CREBL2, CMAS, SLC11A2, TSFM, OSBPL8, ENSG00000257526, SSH1, AC007637.1,
BRAP, ACAD10, GTF2H3, EIF2B1, AC068790.3, KCNRG, ING1, STXBP6, SCFD1, PPP2R3C, PRORP, ENSG00000258790, KLHL28, TOGARAM1, RPL36AL, MGAT2, NEMF, RN7SL3, PSMC6, AKAP5, ENSG00000214759, RPL21P7, YLPM1, AHSA1, ENSG00000175779,
CCNDBP1, AC068724.1, LOC124903478, TP53BP1, MAP1A, DENND4A, SMAD3, PSMA4, ENSG00000291159, ENSG00000254779, LOC105370947, ISG20, SEMA4B, ROGDI, PRKCB, CD2BP2, ENSG00000260219, AC018552.3, CTCF, LOC100505942, LOC100420066, RFWD3, SLC7A5, ZFPM1-AS1, HIC1,
ENO3, AC084167.1, KCNJ12, PROCA1, MYO18A, LRRC37B, ENSG00000264300, MRM1, SYNRG, AC243585.2, RND2, SCPEP1, MIR4736, AC025048.7, MRC2, ENSG00000279713, FDXR, UBALD2, SEC14L1, IL40, ENSG00000267737, ENSG00000262772, LINC01979, AP001531.1, MAPRE2,
ZSCAN30, ZNF271P, AC011815.1, AC007998.4, ELP2, SLC39A6, ATP5F1D, PLEKHJ1, SF3A2, MIR6789, ICAM4-AS1, RAD23A, ANKLE1, RFXANK, BORCS8, HPN, ZNF146, ZNF565, B3GNT8, PIH1D1, ENSG00000268957, GP6, ZNF8-ERVK3-1, ZNF8-DT, ZNF8,
ZNF446, AC012313.7, RSAD2, ENSG00000236790, TP53I3, MDH1, CEP68, LINC02245, DCTN1, RNU2-63P, LOC105374852, AC012307.1, TSGA10, LIPT1, ENSG00000273155, SAP130, ARL6IP6, PRPF40A, NOSTRIN, METTL5, OSBPL6, NEMP2, NEMP2-DT, INO80D, SIRPB3P,
CPXM1, AP5S1, ENSG00000233578, TMX4, ENSG00000229766, LINC00114, LOC101928398, ENSG00000289946, SEC14L4, PISD, SYNGR1, SNU13, CCDC174, RNF123, MST1, ALAS1, PROS1, ENSG00000184220, NFKBIZ, ADPRH, ENSG00000272967, MGLL, PLOD2, PIK3CA, PIK3CA-DT,
TNK2, ENSG00000224614, TBC1D14, RELL1, RFC1, GNPDA2, ADAMTS3, COX18, CXCL2, ENSG00000289241, ENSG00000250496, SLC9B2, LOC101927259, GYPB, HMGB2, MIR4276, CDKN2AIP, AC084871.1, ENSG00000250106, MAST4, ENSG00000229666, MEF2C, ERAP2, RPS9P3, PJA2,
LEAP2, ENSG00000288758, SMAD5, PFDN1, ENSG00000289170, ABT1, AL021918.3, BRPF3, ENSG00000246982, KLHDC3, MEA1, LOC105375070, HSP90AB1, ZNF451, ENSG00000227706, AL713998.4, CYB5R4, AL355881.1, ANKRD61, NT5C3A, ENSG00000287249, DPY19L1, STK17A, CCT6A, PSPH,
ZNF107, CDK6, CDK6-AS1, PNPLA8, LOC105375448, ENSG00000280347, SMARCD3, AC005486.1, AC100810.3, LINC03023, POMK, LAPTM4B, AP001208.1, AL137017.1, DNAJA1, ENSG00000213711, AL161447.2, SUSD1, C5, CNTRL, PTGS1, SH2D3C, TBL1X, RPS6KA3, DUSP21,
EBP, ENSG00000286268, SUV39H1, ENSG00000279155, PFKFB1, OPHN1, ENSG00000226515, GNB1, PRXL2B, ENSG00000289610, PLEKHM2, ALDH4A1, NR0B2, ATP5IF1, RNF19B, MNMIP1, TMCO2, HYI, HYI-AS1, MOB3C, AL135960.1, ENSG00000237352, AL592431.2, SYDE2, TMIGD3,
ADORA3, VANGL1, IGSF3, ENSG00000244619, ADAR, EFNA3, PKLR, METTL13, ENSG00000228918, IVNS1ABP, ENSG00000273004, RO60, GLRX2, PTPN7, BROX, H2BC27P, COA6, COA6-AS1, ZBTB18, FBH1, CELF2, ZNF248, ENSG00000236514, HNRNPF, RASSF4,
TMEM72-AS1, AL353801.3, GDF2, ARHGAP22, ERCC6, BMPR1A, AC067750.1, HHEX, LCOR, LOC112268065, TRIM22, ENSG00000255159, EIF4G2, LOC101928053, ZBED5, ZBED5-AS1, ENSG00000289990, ENSG00000289621, BSCL2, GNG3, FERMT3, MAJIN, POLA2, ENSG00000285816, AP000944.6,
AP000944.1, PPP6R3, CLPB, ARAP1, STARD10, ENSG00000279454, SESN3, BIRC3, CEP164, AP000892.1, AC005342.2, CDCA3, KRAS, ALG10, CYP27B1, ENSG00000257221, PPP1CC, PLA2G1B, OGFOD2, ABCB9, ENSG00000256028, ENSG00000238132, ELF1, EPSTI1, PHF11,
DHRS12, ENSG00000231856, ABCC4, RNU1-16P, LRP10, EMC9, CDKL1, AL359397.1, RGS6, ENSG00000258653, VIPAS39, TRAF3, RNA5SP392, VPS18, TRPM7, LOC128092252, DAPK2, AAGAB, IQCH, RPLP1, ENSG00000260483, GDPGP1, CIB1, ENSG00000284626, FURIN,
PIGQ, NHLRC4, ZG16B, ENSG00000285952, ENSG00000140650, TMEM186, UBFD1, EARS2, ZNF771, RNF40, CFAP119, AHSP, SLC7A6, AC099524.1, ENSG00000289733, MBTPS1, ENSG00000260018, ENSG00000224888, CBFA2T3, DRC4, DLG4, ELAC2, RPS2P57, FAM222B, JUP,
SLC4A1, ZNF652, ZNF652-AS1, FAM117A, SRSF1, ENSG00000266086, ENSG00000279069, JMJD6, METTL23, TNRC6C, ENSG00000263585, TGIF1, ENSG00000267751, KDM4B, TRIP10, STXBP2, AC008763.1, EVI5L, DDX39A, TECR, DNAJB1, MIR639, F2RL3, B3GNT3, ISYNA1,
ZNF91, EGLN2, PAFAH1B3, PRR19, TOMM40, ENSG00000267282, RPS11, ZNF613, CMPK2, ENSG00000223734, ATL2, PKDCC, AC008280.3, WDPCP, PCYOX1, DGUOK-AS1, ENSG00000288948, IL33R, FHL2, RANBP2, AC092645.2, STEAP3, MMADHC-DT, CDCA7, RBM45,
MFSD6, SEPHS1P6, FTCDNL1, CARF, WDR12, ARPC2, TMBIM1, ABCB6, DGKD, AC013726.1, HJURP, ING5, SNPH, MIR3193, AL121583.1, PHF20, HNF4A, TOMM34, NCOA3, UBE2V1, PCK1, AL357033.3, ENSG00000277496, ATP5PF, ITSN1,
CRYZL1, ENSG00000205622, TFIP11, TFIP11-DT, MIAT, IL2RB, CYB5R3, EFCAB6, EFCAB6-DT, FANCD2, ENSG00000291078, GHRL, CCR4, AC011816.2, RPL7AP83, NBEAL2, VPS26BP1, APEH, MIR5193, LOC105374042, UBA5, COPB2, COPB2-DT, AC117383.1, ENSG00000241695,
LINC00881, ENSG00000289409, PEX5L, PEX5L-AS2, AC092953.2, ENSG00000233058, LOC124900179, AC104071.1, RHOH, CRACD, UBE2D3, ENSG00000288728, ENSG00000248925, PDCD6, PDCD6-AHRR, IL6ST, IL6ST-DT, CCNH, ENSG00000285190, SIL1, CCNG1, ENSG00000254186, UBTD2, CPLX2, SQSTM1,
ERVFRD-1, SLC17A2, ENSG00000290009, ENSG00000124593, PRICKLE4, GSTA4, RN7SK, DST, MTO1, ZNF292, LOC124901355, PNRC1, PNRC1-DT, ENSG00000220871, MAP3K7, Z95118.2, ENSG00000234117, ENSG00000236703, RNU6-813P, NUDT1, ARL4A, SP8, ENSG00000290065, GRB10, CLIP2,
ENSG00000287815, HSPB1, AC006043.1, ENSG00000280440, ENSG00000105793, ARF5, SND1-IT1, ATP6V1F, STMP1, LRRC61, ENSG00000188707, ACTR3C, ZNF775, ENSG00000248538, EBF2, ELP3, ASH2L, ENSG00000254067, RDH10-AS1, UBE2W, ENSG00000258677, PKIA, AP002907.1, ENSG00000253633, LOC101927245,
TRPS1, C8orf76, MYC, AGO2, ENSG00000280303, APTX, IDNK, SPTLC1, ZNF510, URM1, POMT1, GFI1B, FBXW5, C8G, RNU6-800P, PIR, ENSG00000238123, ZNF81, APEX2, IGBP1, DLG3, ITM2A, ACSL4, ENSG00000289365, ENSG00000289870,
ENSG00000235189, CD99L2, IKBKG, MPP1, GFOD3P, UBXN10, PLA2G2C, RCAN3, RHCE, PIGV, RN7SL371P, CTPS1, PPIH, SLC6A9, TESK2, ENSG00000288208, AL162430.2, TM2D1, LEPR, TLCD4-RWDD3, PSRC1, AMPD2, SPAG17, LOC105378930, LOC124904613,
ENSG00000283342, RNVU1-2, MIR6077, RPRD2, ENSA, LOC112268239, PMF1, PMF1-BGLAP, LINC02772, IFI16, B4GALT3, RPL4P3, DNM3, FAM20B, TPR, ODR4, ADIPOR1, ENSG00000288925, TRAF5, AIDA, AL670729.2, RNF187, ENSG00000279306, ENSG00000224407, MTR,
DRC8, ENSG00000272195, WDR37, CACNB2, MPP7, ENSG00000282996, ARHGAP12, ADO, LINC00856, ZCCHC24, KAZALD1, MXI1, PSTK, IFITM10, TSSC2, AC127526.4, SBF2-AS1, LINC02709, PDHX, APIP, TSPAN18, CRY2, PRG2, BTBD18, INTS5,
ENSG00000290057, NEAT1, ENSG00000289259, ENSG00000278217, MIR3163, ALDH3B1, ENSG00000287725, ENSG00000260877, FADD, RNF121, XNDC1N, XNDC1N-ZNF705EP-ALG1L9P, ENSG00000280269, AP002815.1, ENSG00000245552, RN7SKP273, SIDT2, DPAGT1, FOXRED1, SRPRA, CHD4, ENSG00000285238, USP5, SSPN-AS1, CAPRIN2,
LINC00941, AC010198.1, ALG10B, PFKM, WNT10B, ENSG00000258017, ACVR1B, RBMS2, AVIL, SAXO6, AC020656.2, PPP1R12A, PPP1R12A-AS1, ENSG00000279939, SART3, GPN3, FAM216A, ENSG00000258373, PRKAB1, COQ5, BRI3BP, EP400, FBRSL1, ENSG00000225039, KBTBD6,
KBTBD6-DT, ENSG00000225727, LCP1, LRRC63, RNASEH2B, INTS6-AS1, RN7SL413P, OSGEP, APEX1, NRL, RPS6KA5, SNHG10, SCARNA13, OIP5-AS1, UBR1, ENSG00000259709, ALDH1A2, ENSG00000259238, BNIP2, RNU6-667P, UNC45A, HDDC3, AL031600.2, TMEM204, LOC101929566,
HMOX2, NMRAL1, AC007220.2, RNY1P10, SH2B1, AC133550.3, SPNS1, ENSG00000261067, BRD7, CHD9, ENSG00000245694, OGFOD1, NUDT21, AC009097.3, TMEM231, AC025287.2, ENSG00000262810, CLDN7, ENSG00000262302, ALOXE3, ENSG00000289984, PRPSAP2, ENSG00000289213, DHRS7B, ATAD5,
GSDMB, AC100793.4, MYL4, HOXB-AS3, HOXB3, ATP5MC1, ENSG00000278963, LPO, WIPI1, SLC16A5, SMIM5, SNHG20, SCARNA16, MIR6516, P4HB, FOXK2, ENSG00000177337, AC011731.1, SIGLEC15, BCL2, ZNF407, ZNF516-DT, AC021594.2, REEP6, PCSK4,
ZNF57, ENSG00000252408, ZBTB7A, SIRT6, ANKRD24, LRG1, ENSG00000267385, ENSG00000289543, GPR108, FCER2, ZNF558, MBD3L1, AC008734.2, PALM3, ASF1B, ADGRL1-AS1, ADGRE5, ENSG00000279977, PLVAP, PGLS, PGLS-DT, RAB3A, AC005759.1, AC123912.2, ZNF254,
AC008738.2, FXYD3, ZNF382, SYCN, CYP2S1, TMEM91, QPCTL, SNRPD2, DACT3, DACT3-AS1, SLC1A5, RASIP1, NUCB1, NR1H2, ENSG00000269388, LINC01530, PPP2R1A, ZNF766, SEPTIN7P8, TMEM86B, ZNF628, ENSG00000269859, ZNF444, ZSCAN22, LOC105372480,
ZNF584, ENSG00000232098, ENSG00000290023, AC104794.4, CENPA, AC013403.2, AC010883.1, AC073283.2, SPTBN1, AC009970.1, B3GNT2, AC092567.1, SFXN5, ENSG00000278962, RGPD8, TTL, PSD4, EN1, GPD2, ENSG00000270893, LINC01124, SP5, AC007405.4, ENSG00000288958, BZW1,
CDK15, NSFL1C, ENSG00000252096, DSTN, LOC101929698, ENSG00000288843, STK4, STAU1, EEF1A2, CCT8, MORC3, AP000692.2, AP001619.1, BCL2L13, GNB1L, RTL10, ENSG00000289960, HPS4, GAS2L1, ENSG00000227813, IFT27, TEF, OGG1, BTD, ABHD5,
ENSG00000280173, ELP6, CCDC51, TMA7, SHISA5, INKA1, IFRD2, HYAL3, NAA80, CACNA1D, MIR1284, EPHA3, ARL13B, NXPE3, LRRC58, BTNL12P, MIR7976, TPRA1, ENSG00000289118, RNU6-678P, TFDP2, RAP2B, AC117394.2, ENSG00000289885, RSRC1,
VWA5B2, AC107294.1, AC107294.3, ENSG00000249673, LAP3, SPMAP2L, NAAA, HSD17B11, PYURF, PIGY, PIGY-DT, HERC3, NAP1L5, CISD2, LOC101929577, LEF1, LEF1-AS1, AC093766.1, ELF2, ENSG00000145391, AC112236.2, ELMOD2, ENSG00000288998, TMEM131L, ACSL1,
AC116351.2, LOC105374625, FYB1, NR2F1, SLF1, KIAA0825, ARSK, SKIC3, AC009126.1, LNPEP, ST8SIA4, ENSG00000289912, ENSG00000271849, CCDC112, ENSG00000249494, DMXL1, HSD17B4, MARCHF3, PRRC1, BRD8, KIF20A, IK, NDUFA2, MIR3655, NDFIP1,
SLC36A1, DOK3, ZNF354A, TRIM7, PHACTR1, LOC100130357, H2BC9, H3C9P, TUBB, TNF, PPT2, PPT2-EGFL8, BRD2, CMTR1, TSPO2, CD2AP, ENSG00000270761, CRISP3, ENSG00000279565, ATG5, FYN, ASF1A, PHACTR2, PLAGL1, AL355297.2,
MIR4466, LINC02983, ENSG00000273084, AC073333.1, VOPP1, ENSG00000224669, ENSG00000289059, SRRT, NAMPT, ENSG00000226965, CAV2-DT, MET, PRKAG2, CCDC25, UBXN8, AC084024.3, AC087623.2, SDCBP, MTFR1, SGK3, AC100801.1, NBN, NDUFB9, TATDN1, SMARCA2,
C9orf72, RFK, UBQLN1-AS1, UBQLN1, GNG10, WDR31, LCN2, AL136141.1, NOTCH1, CD99, RAB9A, TAB3, PQBP1, TIMM17B, ENSG00000270497, ENSG00000233661, ZC3H12B, ZC4H2, LOC124905202, GLA, HNRNPH2, SLC6A8, HCFC1, TMEM187, CTNNBIP1,
CAPZB, RSRP1, AL031432.3, PAQR7, RPS6KA1, AL009181.1, ENSG00000231251, SERINC2, THRAP3, ATP6V0CP4, RPL21P25, TXNDC12, TUT4, NDC1, DHCR24, ENSG00000233203, AC096536.2, AL592431.1, LEPROT, MIR7852, PRPF38B, ENSG00000290126, AL603832.1, ACP6, ARNT,
HAX1, LMNA, AL138899.1, FCRLB, DUSP12, UHMK1, PBX1, TIPRL, ASPM, RNPEP, CR1L, CD46P1, RPS6KC1, LOC101927143, ZNF678, RNA5SP18, TFB2M, ENSG00000227671, AC104335.1, NSUN6, ARHGAP21, CREM, ENSG00000230555, EGR2, ENSG00000237139,
CEP55, PIK3AP1, SFXN3, NHLRC2, DCLRE1A, OR51T1, ENSG00000221031, TRIM5, ENSG00000291143, IPO7, ENSG00000289518, LINC00958, MIR6073, AC090559.2, PRPF19, MYRF, BEST1, SYVN1, KDM2A, RSF1, SYTL2, CTSC, ENSG00000270868, ZBTB16, ENSG00000289230,
LOC101928940, BUD13, BUD13-DT, AP003392.4, CBL, ZNF202, ENSG00000290080, WNT5B, COPS7A, AC125494.3, ENSG00000288814, M6PR, LOC374443, KLRK1-AS1, ENSG00000256237, ARHGDIB, BCAT1, TM7SF3, PPIAP44, AMN1, AMN1-AS1, PPHLN1, ZCRB1, SCAF11, ENSG00000289046,
SENP1, ENSG00000271018, SMARCC2, AC073896.4, ENSG00000274823, TAC3, CTDSP2, RXYLT1, RLIG1, SLC25A3, CORO1C, MAP1LC3B2, PRKAB1-AS1, ENSG00000236953, ATP8A2, USP12, ENSG00000230641, HSPH1, TSC22D1, RN7SKP4, ENSG00000277358, CAB39L, SETDB2, MIR4703, WDFY2,
TM9SF2, ENSG00000203441, TOX4, RAB2B, ABHD4, PCK2, DDHD1, DDHD1-DT, DLGAP5, PSMA3-AS1, ARID4A, PLEKHG3, TMEM229B, ENSG00000274666, ACTN1, EFCAB11, ENSG00000259053, VRK1, EXOC3L4, TJP1, SLC12A6, LOC105370777, TYRO3, ENSG00000259838, MAPKBP1,
MFAP1, ENSG00000259595, TERB2, AC051619.4, GALK2, ENSG00000278513, USP3, AC007950.2, DPP8, SCAPER, CTSH, IDH2, VPS33B, VPS33B-DT, AC068831.6, ENSG00000284946, MCTP2, ENSG00000287191, ENSG00000289271, CAPN15, ENSG00000277142, LINC00921, ENSG00000290183, UBN1, USP7-AS1,
NDE1, AC012645.2, AC018552.2, MMP15, CNOT1, SLC12A4, AC126696.1, BANP, P2RX1, ZZEF1, CYB5D2, EIF5A, ZNF18, UBB, AC004702.1, USP22, ITM2BP1, RPL31P58, AC104984.1, GOSR1, LYZL6, LOC105371749, CDK12, CASC3, AC019349.1,
KRT15, NKIRAS2, DNAJC7, STAT5B, AC099811.5, ATP6V0A1, ASB16-AS1, TMUB2, DBF4B, ITGB3, ENSG00000259753, PHOSPHO1, AC005920.1, AC005920.3, ENSG00000290039, H3P42, DDX5, ST6GALNAC1, SEPTIN9, TMC8, CYTH1, MCRIP1, ASPSCR1, THOC1, ENSG00000263884,
TXNDC2, SEH1L, RBBP8, AC090912.1, MIR4741, AC055840.1, CXXC1, ELAC1, ENSG00000267699, NEDD4L, AC064801.1, ZNF407-AS1, RPS15, ALKBH7, MIR6791, ENSG00000267082, ECSIT, CALR, BST2, BISPR, IL12RB1, SUGP2, ARMC6, ATP13A1, ZNF181,
AC020910.5, SIRT2, NFKBIB, GMFG, ENSG00000290031, FBL, LTBP4, ACTMAP, CCDC97, LOC105372401, RPS19, RTN2, SYMPK, AP2S1, ZNF582, ZNF582-DT, ZNF416, AC012456.2, TTC32, ENSG00000271991, WDCP, GCKR, ZNF512, ENSG00000259080, ENSG00000290100,
LINC02613, KCNK12, CIMIP6, ENSG00000260101, LOC105369167, RNU6-1216P, RNA5SP96, PAIP2B, SLC4A5, MOGS, AC005041.5, MIR5000, KDM3A, EIF2AK3, RPIA, MIR4435-2, ENSG00000289534, ENSG00000287115, RIF1, CYBRD1, GPR155, ZC3H15, CCDC150, NOP58, ENSG00000227946,
XRCC5, LOC124906119, FAM124B, TRIP12, PSMD1, NMUR1, EIF4E2, TIGD1, MIR5001, STK25, ENSG00000289555, ZNF343, UBOX5, FASTKD5, ACSS2, RPN2, MROH8, BLCAP, SRSF6, ENSG00000288000, MIR3646, TTPAL, PIGT, TPD52L2, ENSG00000290226,
HSPA13, TRAPPC10, ADARB1, SSR4P1, LINC01694, ATP6V1E1, THAP7, THAP7-AS1, TPST2, Z95115.2, CRYBB1, ENSG00000278404, PES1, LIMK2, SFI1, CIMIP4, RANGAP1, TTLL1, MLC1, RAF1, TBC1D5, SAP18P3, ZNF620, ATXN7, PSMD6,
FOXP1, GBE1, ACAD9, EFCAB12, PLS1, SSR3, RNU2-20P, RNU6-547P, ENSG00000232065, MRFAP1L2, SRD5A3, ENSG00000288695, ENSG00000249262, GIMD1, CYP2U1-AS1, GAR1, GAR1-DT, BBS7, BBS7-DT, ENSG00000280711, AC097658.3, OTUD4, ENSG00000251455, FNIP2, ENSG00000250636,
RAI14, ENSG00000225940, SREK1, AC025442.1, ANKRA2, UTP15, POLK, AC025766.1, FABP5P5, AC008871.1, SLC25A46, LMNB1, LMNB1-DT, CDC42SE2, ZCCHC10, ENSG00000287054, RNU6-757P, LARS1, SH3TC2, SH3TC2-DT, ENSG00000247699, LOC102546299, GRK6, ENSG00000279821, MGAT4B,
TRIM41, MIR4638, RREB1, EDN1, ENSG00000287626, H4C3, BTN3A3, LINC02569, LOC100507547, ENSG00000285085, PFDN6, WDR46, MIR6834, SRPK1, OARD1, NFYA, KIAA1586, SH3BGRL2, RRAGD, UFL1, ENSG00000233797, POU3F2, RNU6-437P, DSE, TSPYL4,
ENSG00000283265, RSPH3, TAGAP-AS1, WDR27, ENSG00000285733, KDELR2, ZNF92, GNAI1, CD36, FAM133B, ACHE, FIS1, CUX1, ENSG00000228393, SRPK2, DUS4L, COG5, DUS4L-BCAP29, RNA5SP239, CHCHD3, NUP205, ZNF767P, CLN8-AS1, AC018398.1, RNU7-55P,
ENSG00000253483, LEPROTL1, ENSG00000289334, MBOAT4, RAB11FIP1, RNU6-323P, PEX2, IL7, ENSG00000285744, OSGIN2, ENSG00000281641, SAMD12, AC068228.3, TMEM65, ENSG00000255530, RNU6-559P, TTC39B, MLLT3, NFX1, TMEM8B, CLTA, LINC01504, CARNMT1, CTSL, GSN,
RBM18, MRRF, ENSG00000289959, KLHL15, EFHC2, SLC38A5, KCND1, MIR223, BRWD3, APOOL, BTK, ENSG00000291054, ATP11C, H6PD, KAZN, CELA2A, RAP1GAP, TRIM63, UBXN11, CD52, SNORA44, SNORA16A, TAF12, GMEB1, AGO3,
PABPC4, AL356379.2, CDC20, CDC20-DT, MED8, SZT2, IPO13, ENSG00000288573, HECTD3, NASP, ENSG00000289407, TMEM59, SSBP3, PCSK9, ENSG00000224570, LINC01707, CLCA4-AS1, SH3GLB1, DPYD, TRMT13, SASS6, CDC14A, RNPC3, RNPC3-DT, EPS8L3,
MRPL53P1, PHTF1, AL136376.1, RNVU1-19, AC253572.2, RNVU1-2A, RNVU1-14, AC245014.3, PEX11B, GNRHR2, MCL1, LOC107985203, PBXIP1, ARHGEF2, MIR9-1, FCER1A, F11R, MGST3, ENSG00000234142, VAMP4, RABGAP1L, NIBAN1, TNNT2, LGR6, NEK2-DT,
ATF3, FLVCR1, FLVCR1-DT, TGFB2, ENSG00000232480, BPNT1, DNAH14, ARF1, CCSAP, SMYD3, AHCTF1, AL513303.1, HACD1, ENSG00000289350, CSGALNACT2, CSGALNACT2-DT, CSTF2T, TSPAN14, FAS, ACTA2, ENSG00000275693, GOT1, GOT1-DT, SLF2, AL138762.1,
POLL, DPCD, MIR1307, XPNPEP1, SMNDC1, BET1L, RIC8A, C11orf21, MRGPRE, ENSG00000236248, ADM, ENSG00000254680, PSMA1, ENSG00000256206, QSER1, LMO2, LPXN, ZFP91, ENSG00000255139, LINC02739, MS4A3, MTA2, ZBTB3, ARL2, ARL2-SNX15,
TM7SF2, SPDYC, SLC25A45, YIF1A, POLD4, AP003419.2, CPT1A, ATG16L2, DGAT2, DGAT2-DT, ALG8, KCTD21-AS1, RAB30, CWC15, KDM4D, CRYAB, ENSG00000289124, DRC12, RN7SL778P, ADIPOR2, LPAR5, GNB3, LOC105369728, ENSG00000291107, ENSG00000255958,
DERA, AC053513.2, ERGIC2, DDX11, DDX11-AS1, AC008083.4, HDAC7, TMT1A, ENSG00000289695, ESPL1, SCAT2, MIR148B, ENSG00000289854, R3HDM2, RASSF3, RASSF3-AS1, IRAK3, ENSG00000251301, TSPAN8, AC084879.2, TMPO, TMPO-AS1, ENSG00000258288, UQCC6, AC078874.1,
ENSG00000257624, SDSL, WSB2, PSMD9, ENSG00000256950, AC069503.4, ZCCHC8, AC127002.2, LINC00539, ENSG00000273628, LINC00426, N4BP2L2, ENSG00000288767, COG6, PCDH9, EDNRB, AL139002.1, DNAJC3, DNAJC3-DT, CFL1P8, RNASE1, METTL17, AC243965.2, ENSG00000289757, LOC124903413,
NFATC4, DMAC2L, ENSG00000258996, DHRS7, ZBTB25, ZBTB1, AC005280.1, ENTPD5, FCF1, AREL1, TMEM63C, SNW1, SLIRP-OT1, AL161662.1, ENSG00000275198, PPP2R5C, ENSG00000259088, GABRB3, ENSG00000259720, RPUSD2, GCHFR, ZNF106, TRIM69, MAPK6, LEO1,
SNX1, DIS3L, DIS3L-AS1, PAQR5, CHRNA5, TM6SF1, AC024270.5, POLG, POLG-DT, ENSG00000258754, AC015722.1, FAM234A, ENSG00000280063, CORO7-PAM16, CORO7, CARHSP1, LITAF, ARMC5, AC026471.1, TGFB1I1, ENSG00000261092, ENSG00000279764, TAT-AS1, ATXN1L, PKD1L2,
AC105429.1, NXN, TIMM22, MIR22HG, MINK1, SHBG, ENSG00000288748, ENSG00000288929, ENSG00000289910, AKAP10, PIGS, ENSG00000265168, AC104984.3, ENSG00000270977, RPL23, SNORA21, ENSG00000265460, RNU6-1137P, ARL4D, ENSG00000229944, MRPL27, ANKRD40, ENSG00000279281, MKS1, LOC105371841,
TSPOAP1-AS1, MTMR4, ENSG00000289147, MED13, METTL2A, ENSG00000227036, RPTOR, ENSG00000289764, PDE6G, PCYT2, SCML2P1, GALNT1, ENSG00000288917, LINC01929, WDR7, TXNL1, AC090409.1, MPND, ADAMTS10, ZNF121, MIR4322, ENSG00000269242, KCTD15, PDCD2L, LINC02965,
GRAMD1A, ENSG00000269303, FXYD5, AD000090.1, IGFLR1, ENSG00000213926, ARHGEF1, ENSG00000280087, PRKD2, TRPM4, PRMT1, POLD1, ENSG00000142539, ENSG00000289950, LRRC4B, KLK1, ZNF175, AC010327.8, ZNF419, ENSG00000268107, DDX1, LAPTM4A, AC013472.2, RNA5SP89, LOC100505774
